Organism: Homo sapiens
Source: Harmonizome dataset GeneRIF Biological Term Annotations
Set type: biological term
Association: gene-biological term associations from literature-supported statements describing functions of genes
Measurement: association by literature curation

Genes (20):
- PTK2 (protein tyrosine kinase 2)
- PXN (paxillin)
- PECAM1 (platelet and endothelial cell adhesion molecule 1)
- VTCN1 (V-set domain containing T cell activation inhibitor 1)
- NME1 (NME/NM23 nucleoside diphosphate kinase 1)
- RHOC (ras homolog family member C)
- CAPG (capping actin protein, gelsolin like)
- SCGB2A2 (secretoglobin family 2A member 2)
- LZTS1 (leucine zipper tumor suppressor 1)
- MMP3 (matrix metallopeptidase 3)
- CCND1 (cyclin D1)
- RB1 (RB transcriptional corepressor 1)
- TKTL1 (transketolase like 1)
- CCNE1 (cyclin E1)
- MIR221 (microRNA 221)
- BRAF (B-Raf proto-oncogene, serine/threonine kinase)
- CCL2 (C-C motif chemokine ligand 2)
- VEGFC (vascular endothelial growth factor C)
- MIR429 (microRNA 429)
- CXCR4 (C-X-C motif chemokine receptor 4)

Gene set: metastasizing
